Transcription factor: NKX2-2 (NK2 homeobox 2)
Species: Homo sapiens
Database: ChEA3 tissue library, upper GI
Content: genes co-expressed with the factor in samples of this tissue

Co-expressed genes (300):
GHRL, HEPACAM2, TTR, ACSL1, INSM1, RP11-603J24.7, PRKCG, HELT, RP11-366M4.15, UCN3, HINT1P1, BP-2168N6.3, RP11-438J1.1, TMIGD1, SLC38A8, CFC1, TSEN15P1, CLUHP4, SIGLEC15, DEPP1, RPL23AP89, RPL21P66, RPS20P5, RPL12P25, JTBP1,
RP11-170N16.1, RP11-211A18.1, TIMM8AP1, AC019129.1, NEUROD1, CCL19, AC006548.19, ARHGEF39, CTA-242H14.1, C12orf42, BTBD17, IGFBPL1, CTD-2267D19.4, BTG2, RP11-69M1.4, ABCC11, C1orf105, RFX6, VWA5B2, SLC35F3, HNRNPA1P76, EGF, ARX, RP11-1070A24.1, MORF4L1P1,
AC105402.3, ASAH1, GPR160, PPP4R4, VTN, RPL34P33, NPAS4, ISL1, SPRY2, MRM1, C12orf75, RP11-481K16.2, RP11-19N8.2, CLU, EGR4, RP4-620F22.3, NPHP4, SDHAF2, POU3F2, PNPT1P1, BHMT, TBL1X, CTD-2666L21.3, DNAJA4, SSTR3,
FBXO2, KRT8P30, CPE, PPP1R1A, FOXA2, CNNM1, C16orf86, ABCC8, RP3-520B18.1, RPS26P15, RPL39P34, RP11-368J21.3, RNF8, IRX5, SMC1B, RP11-288H12.3, QPCT, TMEM38A, TEX22, CLCNKA, ALDH1A1, HSPA6, YPEL5, CPN1, ADCY1,
FFAR3, PDLIM4, PGAM2, HMGN2P17, RP11-111F16.2, NFE2L3P1, PROX1, GPR18, TSPYL2, DSCAML1, PANX1, PDE8B, HOXB8, MSI1, ZNF844, DND1P1, BFSP1, SERTAD4BP, MOB1B, AL365181.1, KCNH6, MT1F, GLUD2, SEC11C, MBD4,
HSPA8P5, AC073410.1, RPL21P38, LINGO2, HNRNPA1P41, CALY, RPL7L1P10, PRR22, TCF24, RPL7AP60, SSR4, CECR2, WDR91, LVRN, PHGR1, ECI1, IL34, RP5-862P8.2, DPH6, C12orf76, RP11-555K12.2, RPL35AP3, CHGA, TMEM200B, ANKRD34B,
CNGA3, LLNLF-173C4.2, ACOT4, SCGN, PMCHL2, SYT7, ZNF282, WDR48, CXXC5, RPS15AP6, FGF14, PTPN2P1, NAPEPLD, TMEM161A, ATF3, RP11-680H20.1, SNX17, CTDNEP1, SP4, PLEKHB1, SEZ6L, GFRA3, SIK3, MFSD6L, TTC1,
CRACDL, NPC1L1, CEP126, ACOT7, BBS7, SGPL1, CCNJL, AC145141.1, RCBTB1, ST13P18, NDUFAB1, MTHFSD, MAD2L1BP, RP4-814D15.2, CCDC154, FH, PSD, MAP3K4, PRMT9, TERF1P4, CNIH2, CNOT3, RP11-24H1.1, SGCZ, RTN4R,
SPRTN, PABPC5, AC073072.7, PLEKHG3, SCN3A, NR4A1, AL596220.1, IP6K2, TMEM74, KLHL32, FAM221A, RP11-611L7.2, MAPK8, EML5, FBXO9, NPIPB15, AP5Z1, RPL7AP73, TRPT1, NBR1, RGS17, RP11-175B9.2, ARPC4-TTLL3, ARSA, ELF5,
GPANK1, APOBEC3H, COX10, AC090958.5, IPO5, MTND4P30, RP11-325P15.2, PHF20, APOA1, STARD5, POU3F3, TNFRSF14, AARS2, GAPDHP66, BRF2, HNRNPA1P23, TRAPPC4, RP11-15K19.2, SLC16A10, RP11-697N18.3, DMRTC1B, COL4A4, ZCCHC3, PCSK2, PCSK1N,
CDH22, ATG10, ABHD15, MPZL3, HSP90B3P, PCDHAC1, DACH2, HERPUD1, IGHVII-28-2, RPL37AP1, LA16C-431H6.6, ACBD3, CMTM8, NSUN5P2, GPR146, S1PR3, CPT2, RP11-1264N5.1, HNF1A, ZNF271P, SMPDL3A, CXCL6, C19orf73, CLEC4G, WSB1,
KCNH2, DIPK1A, ZMYND15, PRSS16, CYP26B1, SOX6, RP11-834C11.7, POLR3E, CDK5R2, TAFAZZIN, SPATA7, SHB, MMRN1, AC108463.2, ZNF432, ZDHHC18, MAGEH1, PTPRN, SLC25A28, PCDHB7, AGT, LAX1, IL6R, RAB28, FLCN
